# Nsd3

Organism: Mus musculus
Source: miEAA, miRTarBase mature

microRNAs (20):
mmu-miR-3087-3p, mmu-miR-297a-5p, mmu-miR-297b-5p, mmu-miR-344d-3p, mmu-miR-344e-3p, mmu-miR-201-5p, mmu-miR-466e-5p, mmu-miR-5099, mmu-miR-297c-5p, mmu-miR-511-3p, mmu-miR-5101, mmu-miR-1187, mmu-miR-362-3p, mmu-miR-466a-5p, mmu-miR-410-3p, mmu-miR-329-3p, mmu-miR-466p-5p, mmu-miR-3098-5p, mmu-miR-1198-5p, mmu-miR-466i-3p
